Acanthosis nigricans
Homo sapiens, Enrichr library Rare Diseases GeneRIF Gene Lists

Set type: genes associated with a disease
Resource: https://www.ncbi.nlm.nih.gov/gene/about-generif

Genes (24):
FGFR2, CAV1, SERPINE1, ADRB2, ALMS1, LMNA, FNDC5, PLCG1, FGFR3, LEPR, HNF1A, TBC1D4, BSCL2, NPC1, ZMPSTE24, AGPAT2, INS, STAT1, INSR, HRAS, PLIN1, CAVIN1, ADRB3, WDR62
